GO term: arylformamidase activity
Species: Sus scrofa
Database: Gene Ontology annotations
Description: Catalysis of the reaction: N-formyl-L-kynurenine + H2O = formate + L-kynurenine.
Identifier: GO:0004061
Parent terms: is a hydrolase activity, acting on carbon-nitrogen (but not peptide) bonds, in linear amides
Aspect: molecular function
Evidence codes: IEA electronic annotation

Genes annotated directly (1):
- AFMID (arylformamidase): enables, IEA
